Disease: ocular hypotension
Species: Homo sapiens
Database: Alliance of Genome Resources disease annotations
Description: Abnormally low intraocular pressure often related to chronic inflammation (uveitis).
Identifier: DOID:790
Synonyms: hypotony of eye; ocular hypotony
Parent terms: is a eye disease
Evidence codes: IEA electronic annotation

Associated genes (1):
- ACE (angiotensin I converting enzyme): implicated via orthology, IEA based on Ace (Rno)
